GO term: inositol phosphate metabolic process
Species: Aspergillus nidulans FGSC A4
Database: Gene Ontology annotations
Description: The chemical reactions and pathways involving inositol phosphate, 1,2,3,4,5,6-cyclohexanehexol, with one or more phosphate groups attached.
Identifier: GO:0043647
Synonyms: inositol phosphate metabolism
Parent terms: is a organophosphate metabolic process; is a polyol metabolic process
Child terms with annotated genes: inositol phosphate biosynthetic process (4); diphosphoinositol polyphosphate metabolic process (1); inositol phosphate catabolic process (2)
Aspect: biological process
Evidence codes: IEA electronic annotation

Genes annotated directly (2):
- ANIA_05797 (inositol polyphosphate kinase VIP1): involved in, IEA
- ANIA_07034 (inositol monophosphatase family protein): involved in, IEA

Further genes annotated to more specific terms (4):
ANIA_00156, ANIA_06251, ANIA_06880, ANIA_01854
